Subependymal Giant Cell Astrocytoma
Homo sapiens, DisGeNET, curated associations

UMLS: C0205768
Class: Neoplastic Process

Associated genes (25):
- BRAF (B-Raf proto-oncogene, serine/threonine kinase): score 0.31; CTD; 1 papers
- HGF (hepatocyte growth factor): score 0.31; CTD; 1 papers
- HIF1A (hypoxia inducible factor 1 subunit alpha): score 0.31; CTD; 1 papers
- ACVR1 (activin A receptor type 1): score 0.30; CTD; 1 papers
- AR (androgen receptor): score 0.30; CTD; 1 papers
- ESR1 (estrogen receptor 1): score 0.30; CTD; 1 papers
- ESR2 (estrogen receptor 2): score 0.30; CTD; 1 papers
- FGFR1 (fibroblast growth factor receptor 1): score 0.30; CTD; 1 papers
- KRAS (KRas proto-oncogene, GTPase): score 0.30; CTD; 1 papers
- MET (MET proto-oncogene, receptor tyrosine kinase): score 0.30; CTD; 1 papers
- MMP3 (matrix metallopeptidase 3): score 0.30; CTD; 1 papers
- MMP9 (matrix metallopeptidase 9): score 0.30; CTD; 1 papers
- NF1 (neurofibromin 1): score 0.30; CTD; 2 papers
- NOTCH1 (notch receptor 1): score 0.30; CTD; 1 papers
- NOTCH2 (notch receptor 2): score 0.30; CTD; 1 papers
- NTRK2 (neurotrophic receptor tyrosine kinase 2): score 0.30; CTD; 1 papers
- PTPN11 (protein tyrosine phosphatase non-receptor type 11): score 0.30; CTD; 1 papers
- NCOA3 (nuclear receptor coactivator 3): score 0.30; CTD; 1 papers
- LATS1 (large tumor suppressor kinase 1): score 0.30; CTD; 1 papers
- NDRG1 (N-myc downstream regulated 1): score 0.30; CTD; 1 papers
- DLL3 (delta like canonical Notch ligand 3): score 0.30; CTD; 1 papers
- HEY1 (hes related family bHLH transcription factor with YRPW motif 1): score 0.30; CTD; 1 papers
- HEY2 (hes related family bHLH transcription factor with YRPW motif 2): score 0.30; CTD; 1 papers
- LATS2 (large tumor suppressor kinase 2): score 0.30; CTD; 1 papers
- KIAA1549 (KIAA1549): score 0.30; CTD; 1 papers
